Organism: Homo sapiens
Source: DGIdb

Targets (7):
- EGFR (epidermal growth factor receptor): inhibitor; GuideToPharmacology
- FGFR1 (fibroblast growth factor receptor 1): inhibitor; GuideToPharmacology
- PDGFRB (platelet derived growth factor receptor beta): inhibitor; GuideToPharmacology
- PKMYT1 (protein kinase, membrane associated tyrosine/threonine 1): inhibitor; GuideToPharmacology
- SRC (SRC proto-oncogene, non-receptor tyrosine kinase): inhibitor; GuideToPharmacology
- TP53 (tumor protein p53): JAX-CKB
- WEE1 (WEE1 G2 checkpoint kinase): inhibitor; GuideToPharmacology

Compound: PD166285
